GO term: positive regulation of glucose metabolic process
Species: Homo sapiens
Database: Gene Ontology annotations
Description: Any process that increases the rate, frequency or extent of glucose metabolism. Glucose metabolic processes are the chemical reactions and pathways involving glucose, the aldohexose gluco-hexose.
Identifier: GO:0010907
Synonyms: positive regulation of glucose metabolism
Parent terms: is a regulation of glucose metabolic process; is a positive regulation of carbohydrate metabolic process; is a positive regulation of small molecule metabolic process
Regulates: positively regulates glucose metabolic process
Child terms with annotated genes: positive regulation of gluconeogenesis (19); positive regulation of glycogen metabolic process (19)
Aspect: biological process
Evidence codes: IDA direct assay; IEA electronic annotation; IMP mutant phenotype; ISS sequence or structural similarity

Genes annotated directly (7):
- AKT1 (AKT serine/threonine kinase 1): involved in, IMP (occurs in skeletal muscle myoblast) PMID:16814735
- AKT2 (AKT serine/threonine kinase 2): involved in, IMP PMID:16814735
- GPLD1 (glycosylphosphatidylinositol specific phospholipase D1): involved in, ISS
- IRS1 (insulin receptor substrate 1): involved in, IMP PMID:16814735
- IRS2 (insulin receptor substrate 2): involved in, IMP PMID:16814735
- PMAIP1 (phorbol-12-myristate-13-acetate-induced protein 1): involved in, IDA PMID:21145489
- SLC45A3 (solute carrier family 45 member 3): involved in, ISS (occurs in oligodendrocyte); IEA

Further genes annotated to more specific terms (34):
PRKAG1, NNMT, PPP1R3B, PRKACA, CREB1, FOXO1, IGF2, GCG, PTH, SIRT7, PPP1CA, INS, ARPP19, PRKAG2, MIR103A1, PHKA1, PRKAG3, DGAT2, PTPN2, DYRK2, CTDSPL2, EPM2AIP1, PPP1R3E, SIRT1, INSR,
ADCY10, CRY1, MIR107, DDB1, IGF1, PHKG2, GCK, PPARGC1A, SORBS1
